Organism: Mus musculus
Source: Gene Ontology annotations
Aspect: biological process
Evidence codes: IMP mutant phenotype

Genes annotated directly (1):
- Bmp7 (bone morphogenetic protein 7): acts upstream of or within, IMP (negatively regulates mesenchymal cell apoptotic process involved in nephron morphogenesis) PMID:9056639

GO term: negative regulation of mesenchymal cell apoptotic process involved in nephron morphogenesis
Any process that reduces the occurrence or rate of mesenchymal stem cell death by apoptotic process that contributes to the shaping of the nephron.
Identifier: GO:0072040
Synonyms: negative regulation of mesenchymal stem cell apoptotic process involved in nephron morphogenesis
Parent terms: is a negative regulation of apoptotic process involved in morphogenesis; is a negative regulation of somatic stem cell population maintenance; is a negative regulation of mesenchymal cell apoptotic process
Regulates: negatively regulates mesenchymal stem cell maintenance involved in nephron morphogenesis; negatively regulates mesenchymal cell apoptotic process involved in nephron morphogenesis
